Organism: Homo sapiens
Source: DisGeNET, all sources
Class: Disease or Syndrome

Score 0.3 or more (6):
DLL3, TBX6, RIPPLY2, HES7, MESP2, LFNG

Score below 0.1, mostly text-mined (6):
PAX1 ROR2 PAX9 SOX9 SLC35A3 GDF6

Disease: Jarcho-Levin syndrome
UMLS: C0265343
